# cysteinyl leukotriene receptor activity (GO:0001631)

Organism: Mus musculus
Source: miEAA, GO Annotations indirect mature

microRNAs (26):
mmu-miR-1199-5p, mmu-miR-134-5p, mmu-miR-1b-5p, mmu-miR-297b-3p, mmu-miR-3073a-3p, mmu-miR-448-3p, mmu-miR-466a-3p, mmu-miR-466b-3p, mmu-miR-466b-5p, mmu-miR-466c-3p, mmu-miR-466c-5p, mmu-miR-466d-3p, mmu-miR-466e-3p, mmu-miR-466l-3p, mmu-miR-466m-3p, mmu-miR-466n-3p, mmu-miR-466o-3p, mmu-miR-466o-5p, mmu-miR-466p-3p, mmu-miR-467g, mmu-miR-669f-3p, mmu-miR-669h-3p, mmu-miR-669i, mmu-miR-669j, mmu-miR-669k-3p,
mmu-miR-669m-3p
